Organism: Mus musculus
Source: singleCellBase
Tissue: Heart

Markers, PMID 32431172 (5):
Cd4, Tnfsf8, Il17a, Rora, Cxcr6

Cell type: T-helper 17 cells, Heart
Papers: Single-Cell RNA Sequencing to Dissect the Immunological Network of Autoimmune Myocarditis
